Organism: Homo sapiens
Source: Harmonizome dataset NURSA Protein-Protein Interactions
Set type: interacting protein
Association: protein-protein associations by co-occurrence of proteins in complexes recovered using IP-MS
Measurement: protein complex by immuno-precipitation followed by mass spectrometry

Genes (2):
CAMK2G, CAMK2B

Gene set: CAMK2D
calcium/calmodulin-dependent protein kinase II delta. The product of this gene belongs to the serine/threonine protein kinase family and to the Ca(2+)/calmodulin-dependent protein kinase subfamily. Calcium signaling is crucial for several aspects of plasticity at glutamatergic synapses. In mammalian cells, the enzyme is composed of four different chains: alpha, beta, gamma, and delta. The product of this gene is a delta chain. Alternative splicing results in multiple transcript variants encoding distinct isoforms. Distinct isoforms of this chain have different expression patterns.[provided by RefSeq, Nov 2008] (NCBI Entrez Gene Database, 817)
Link: http://www.ncbi.nlm.nih.gov/gene/817
